Phenotype: viable (adenine)
Species: Candida albicans SC5314
Database: Candida Genome Database phenotype annotations
Parent terms: is a viable

Genes whose perturbation gives this phenotype (1):
- ADE1 (phosphoribosylaminoimidazolesuccinocarboxamide synthase): unspecified, unknown ploidy, classical genetics PMID:8195090
